# Golgi trans cisterna membrane

Organism: Macaca mulatta
Source: Gene Ontology annotations
Aspect: cellular component
Evidence codes: IEA electronic annotation

The lipid bilayer surrounding any of the thin, flattened compartments that form the trans portion of the Golgi complex.

Genes annotated directly (2):
- ST3GAL1 (ST3 beta-galactoside alpha-2,3-sialyltransferase 1): located in, IEA
- SGMS1 (sphingomyelin synthase 1): is active in, IEA

Identifier: GO:1990676
Synonyms: trans-Golgi cisterna membrane
Parent terms: is a Golgi cisterna membrane; part of Golgi trans cisterna
